# ML171 Analog

Organism: Homo sapiens
Source: Probes & Drugs

Targets (14):
- ADRA2A (adrenoceptor alpha 2A): biochemical pActivity 5.16
- ADRA2B (adrenoceptor alpha 2B): biochemical pActivity 5.57
- ADRA2C (adrenoceptor alpha 2C): biochemical pActivity 5.24
- AMPC: biochemical pActivity 6.0
- DRD3 (dopamine receptor D3): biochemical pActivity 5.04
- HTR2B (5-hydroxytryptamine receptor 2B): biochemical pActivity 6.25
- HTR2C (5-hydroxytryptamine receptor 2C): biochemical pActivity 5.53
- KMT2A (lysine methyltransferase 2A): biochemical pActivity 4.55
- L3MBTL1 (L3MBTL histone methyl-lysine binding protein 1): biochemical pActivity 4.45
- MEN1 (menin 1): biochemical pActivity 4.55
- NOX1 (NADPH oxidase 1): cellular pActivity 7.36
- RORC (RAR related orphan receptor C): biochemical pActivity 4.75
- SLC6A2 (solute carrier family 6 member 2): biochemical pActivity 5.4
- SLC6A4 (solute carrier family 6 member 4): biochemical pActivity 5.0
